Disease: Moderate multiminicore disease with hand involvement
Species: Homo sapiens
Database: Orphanet rare diseases and associated genes
Identifier: ORPHA:178145
Parent terms: is a Neurological muscular channelopathy due to a genetic ryanodine receptor defect; is a Multiminicore myopathy

Associated genes (1):
- RYR1 (ryanodine receptor 1): disease-causing germline mutation(s), PMID:20301467 PMID:12112081
